# PD230144

Organism: Homo sapiens
Source: Probes & Drugs

Targets (4):
- HPGD (15-hydroxyprostaglandin dehydrogenase): biochemical pActivity 4.9
- AMPC: biochemical pActivity 4.15
- LMNA (lamin A/C): biochemical pActivity 6.88
- KDM4E (lysine demethylase 4E): biochemical pActivity 4.45
